Organism: Homo sapiens
Source: miEAA, miRTarBase mature

microRNAs (13):
- hsa-miR-100-3p
- hsa-miR-103a-2-5p
- hsa-miR-136-5p
- hsa-miR-141-3p
- hsa-miR-192-5p
- hsa-miR-200a-3p
- hsa-miR-3121-5p
- hsa-miR-3161
- hsa-miR-4639-3p
- hsa-miR-4793-5p
- hsa-miR-501-5p
- hsa-miR-5196-3p
- hsa-miR-6844

microRNA set: CCDC18
